Cell type: Mesenchymal stem cell, Meniscus
Species: Homo sapiens
Database: CellMarker 2.0
Cell Ontology: CL:0000134
Papers: Single-cell RNA-seq analysis identifies meniscus progenitors and reveals the progression of meniscus degeneration. Annals of the rheumatic diseases 2019 (PMID 31871141) | Mesenchymal stem cells in joint disease and repair. Nature reviews. Rheumatology 2013 (PMID 23881068)
Tissue: Meniscus
Condition: normal

Marker genes (7):
- MCAM (melanoma cell adhesion molecule): experiment (PMID 31871141)
- THY1 (Thy-1 cell surface antigen): reported as CD90; review (PMID 23881068)
- PTPRC (protein tyrosine phosphatase receptor type C): reported as CD45; review (PMID 23881068)
- ENG (endoglin): review (PMID 23881068)
- ALCAM (activated leukocyte cell adhesion molecule): reported as CD166; review (PMID 23881068)
- CD34 (CD34 molecule): review (PMID 23881068)
- CD44 (CD44 molecule (IN blood group)): review (PMID 23881068)
